# Cercopithecine betaherpesvirus 5 prostaglandin G/H synthase 2 (gene: COX2)

Organism: Homo sapiens
Source: Enrichr library Virus-Host PPI P-HIPSTer 2020
Set type: human proteins that interact, or are predicted to interact, with a virus or viral protein
Resource: http://phipster.org/

Genes (23):
DUOX1, DUOX2, EPX, F10, F3, F7, F9, LPO, PRSS22, PTGS1, PTGS2, PXDN, PXDNL, SELE, SELL, SFN, TPO, YWHAB, YWHAE, YWHAG, YWHAH, YWHAQ, YWHAZ
